pulmonary valve development (GO:0003177)
Rattus norvegicus, miEAA, GO Annotations indirect mature

microRNAs (3):
- rno-miR-29a-3p
- rno-miR-494-3p
- rno-miR-99a-5p
